Gastrointestinal Defects and Immunodeficiency Syndrome 2
Rattus norvegicus, Rat Genome Database disease ontology annotations

A severe autosomal recessive developmental disorder characterized by multiple intestinal atresia apparent soon after birth. Caused by homozygous mutation in the PI4KA gene on chromosome 22q11.

Identifier: DOID:9002810
Synonyms: GIDID2; multiple intestinal atresia with or without leukopenia
Parent terms: is a intestinal atresia; is a Gastrointestinal defects and immunodeficiency syndrome
Evidence codes: ISO sequence orthology

Genes annotated directly (1):
- Pi4ka (phosphatidylinositol 4-kinase alpha): ISO from OMIM; ISO from ClinVar PMID:25741868
